Pathway: BIOCARTA_IGF1_PATHWAY
Species: Rattus norvegicus
Database: MSigDB C2, Enrichment Map gene sets
Note: members projected from human orthologs

Genes (20):
Mapk3, Mapk8, Csnk2a1, Raf1, Elk1, Igf1, Jun, Fos, Pik3r1, Map2k1, Shc1, Grb2, Ptpn11, Irs1, Rasa1, Srf, Hras, Igf1r, Sos1, Pik3cg
